GO term: regulation of endopeptidase activity
Species: Danio rerio
Database: Gene Ontology annotations
Description: Any process that modulates the frequency, rate or extent of endopeptidase activity, the endohydrolysis of peptide bonds within proteins.
Identifier: GO:0052548
Parent terms: is a regulation of peptidase activity
Child terms with annotated genes: positive regulation of endopeptidase activity (6); regulation of serine-type endopeptidase activity (1)
Aspect: biological process
Evidence codes: IDA direct assay; IGI genetic interaction; IMP mutant phenotype

Genes annotated directly (2):
- psen1 (presenilin 1): acts upstream of or within, IDA PMID:25814654
- tnfrsf1b (tumor necrosis factor receptor superfamily, member 1B): acts upstream of or within, IGI with ZFIN:ZDB-MRPHLNO-080808-6, ZFIN:ZDB-MRPHLNO-130620-1 PMID:22956347; IGI with ZFIN:ZDB-MRPHLNO-080808-7, ZFIN:ZDB-MRPHLNO-130620-1 PMID:22956347; IMP PMID:22956347

Further genes annotated to more specific terms (7):
- bcl2l16 (BCL2 like 16)
- esco2 (establishment of sister chromatid cohesion N-acetyltransferase 2)
- hdr (hematopoietic death receptor)
- hpn (hepsin)
- pycard (PYD and CARD domain containing)
- rad21a (RAD21 cohesin complex component a)
- tp53 (tumor protein p53)
